# HHEX

Organism: Homo sapiens
Source: Harmonizome dataset Pathway Commons Protein-Protein Interactions
Set type: interacting protein
Association: protein-protein associations from low-throughput or high-throughput protein-protein interaction data
Measurement: association by data aggregation

hematopoietically expressed homeobox. This gene encodes a member of the homeobox family of transcription factors, many of which are involved in developmental processes. Expression in specific hematopoietic lineages suggests that this protein may play a role in hematopoietic differentiation. [provided by RefSeq, Jul 2008] (NCBI Entrez Gene Database, 3087)

Genes (15):
- CSNK2A1 (casein kinase 2 alpha 1)
- EFEMP2 (EGF-like fibulin extracellular matrix protein 2)
- GATA2 (GATA binding protein 2)
- GATA6 (GATA binding protein 6)
- HNF4A (hepatocyte nuclear factor 4 alpha)
- JUN (Jun proto-oncogene, AP-1 transcription factor subunit)
- KRTAP4-12 (keratin associated protein 4-12)
- PML (PML nuclear body scaffold)
- PSMA3 (proteasome 20S subunit alpha 3)
- SOX10 (SRY-box transcription factor 10)
- SOX8 (SRY-box transcription factor 8)
- TLE1 (TLE family member 1, transcriptional corepressor)
- TRMT6 (tRNA methyltransferase 6 non-catalytic subunit)
- UBC (ubiquitin C)
- UBR5 (ubiquitin protein ligase E3 component n-recognin 5)

Link: http://www.ncbi.nlm.nih.gov/gene/3087
